X-linked spermatogenic failure 7
Homo sapiens, Alliance of Genome Resources disease annotations

A spermatogenic failure characterized by sperm with insufficient individualization, excessive residual cytoplasm, acrosome defects, and abnormalities of the head and flagella, resulting in significantly reduced sperm concentration and progressive motility, that has material basis in hemizygous mutation in the CT55 gene on chromosome Xq26.3.

Identifier: DOID:0070598
Synonyms: SPGFX7
Parent terms: is a X-linked recessive disease; is a spermatogenic failure
Evidence codes: IAGP association of genotype and phenotype

Associated genes (1):
- CT55 (cancer/testis antigen 55): implicated, IAGP
